PMC8675870-Table 2.XLS-S2 3 AD OL9 Up 51-Supplementary Table 2 3 List Of 51 Genes Are Consistently Up-Regulated At Least 9 AD Gene Lists
Homo sapiens, Enrichr library Rummagene signatures

Study: PMC8675870
Set type: gene sets mined from supplementary tables of open-access papers
Resource: https://rummagene.com/

Labelled up (51):
AHNAK ANLN BBX CA2 CBX5 CHST5 CHST6 CMTM4 COL27A1 CPM CXCR4 DENND11 DTNA EMP3 FMNL2 FOXJ1 GEM GSN HIGD1B HIPK1 HIPK2 ITPKB KCNJ10 KIF5B LIFR
MID1IP1 NFKBIA NWD1 PFKP PLOD2 PRELP QKI RIPOR3 S100A4 SAMD4A SASH1 SLC38A2 SLC44A1 SLC4A11 SLC5A3 SLC6A12 SLC6A9 SOX9 TMEM47 TNPO1 UGT8 VEZF1 WNK1 YY1 ZBTB38
ZFP36L1
